Relations of Homo sapiens VKORC1L1 in MSigDB transcription factor motif sets, through Pathway Commons

VKORC1L1 has its expression controlled by EGR1; EGR2; EGR3; LEF1; MAZ; MYOD1; POU1F1; SP1; TCF3; TFCP2; ZEB1.